PRKAA2 (protein kinase AMP-activated catalytic subunit alpha 2)
Homo sapiens, KEA3, PTMsigDB library

Content: substrates from PTMsigDB

Substrates (16):
- ACACA (acetyl-CoA carboxylase alpha)
- TFAP2A (transcription factor AP-2 alpha)
- PLD1 (phospholipase D1)
- EEF2K (eukaryotic elongation factor 2 kinase)
- DUSP1 (dual specificity phosphatase 1)
- HAS2 (hyaluronan synthase 2)
- PPP1R12C (protein phosphatase 1 regulatory subunit 12C)
- GLI1 (GLI family zinc finger 1)
- PARP1 (poly(ADP-ribose) polymerase 1)
- FOXO3 (forkhead box O3)
- PAK2 (p21 (RAC1) activated kinase 2)
- IKBKB (inhibitor of nuclear factor kappa B kinase subunit beta)
- PINK1 (PTEN induced kinase 1)
- HDAC5 (histone deacetylase 5)
- CDC27 (cell division cycle 27)
- BAIAP2 (BAR/IMD domain containing adaptor protein 2)
